Disease: intermediate uveitis
Species: Homo sapiens
Database: Alliance of Genome Resources disease annotations
Description: Inflammation of the pars plana, ciliary body, and adjacent structures.
Identifier: DOID:12732
Synonyms: chronic cyclitis; peripheral uveoretinitis
Parent terms: is a uveitis
Evidence codes: IAGP association of genotype and phenotype; IEP expression pattern

Associated genes (3):
- CCR2 (C-C motif chemokine receptor 2): implicated, IAGP PMID:17417600
- IL10 (interleukin 10): marker, IEP PMID:21850175
- TNF (tumor necrosis factor): implicated, IAGP PMID:23378732
